TLX3 (Homo sapiens): relations recorded in curated interaction databases

TLX3 interacts with ACTMAP (IntAct/BioGRID) [PMID 32296183]; ACY1 (IntAct/BioGRID) [PMID 32296183]; AKAP9 (IntAct/BioGRID) [PMID 32296183]; ANKRD10 (IntAct/BioGRID) [PMID 32296183]; ANKRD33 (IntAct/BioGRID) [PMID 32296183]; AOC1 (IntAct/BioGRID) [PMID 32296183]; APBB1IP (IntAct/BioGRID) [PMID 32296183]; ARID1A (IntAct/BioGRID) [PMID 35140242]; ARID1B (IntAct/BioGRID) [PMID 35140242]; ARID2 (IntAct/BioGRID) [PMID 35140242]; ARID3A (IntAct/BioGRID) [PMID 35140242]; ARID3B (IntAct/BioGRID) [PMID 35140242]; ARID4B (IntAct/BioGRID) [PMID 35140242]; ARMC5 (IntAct/BioGRID) [PMID 32296183]; ASB12 (IntAct/BioGRID) [PMID 32296183]; ATAD3A (IntAct/BioGRID) [PMID 35140242]; ATP6V0D1 (IntAct/BioGRID) [PMID 32296183]; ATXN1L (IntAct/BioGRID) [PMID 35140242]; B9D2 (IntAct/BioGRID) [PMID 32296183]; BCL9 (IntAct/BioGRID) [PMID 35140242]; BCL9L (IntAct/BioGRID) [PMID 35140242]; BCOR (IntAct/BioGRID) [PMID 35140242]; BPIFA1 (IntAct/BioGRID) [PMID 32296183]; BRD7 (IntAct/BioGRID) [PMID 35140242]; BRMS1L (IntAct/BioGRID) [PMID 35140242].
TLX3 interacts with C15orf39 (IntAct/BioGRID) [PMID 35140242]; C2orf42 (IntAct/BioGRID) [PMID 32296183]; CALB2 (BioGRID) [PMID 33961781]; CCAR2 (IntAct/BioGRID) [PMID 35140242]; CEACAM6 (IntAct/BioGRID) [PMID 32296183]; CFAP68 (IntAct/BioGRID) [PMID 32296183]; CHD6 (IntAct/BioGRID) [PMID 35140242]; CHD7 (IntAct/BioGRID) [PMID 35140242]; CIC (IntAct/BioGRID) [PMID 35140242]; CIMIP2B (IntAct/BioGRID) [PMID 32296183]; CPVL (IntAct/BioGRID) [PMID 35140242]; CRX (IntAct/BioGRID) [PMID 32296183]; CSNK2A2 (IntAct/BioGRID) [PMID 35140242]; CSNK2B (IntAct/BioGRID) [PMID 32296183]; CTNNA3 (IntAct/BioGRID) [PMID 32296183]; CUX1 (IntAct/BioGRID) [PMID 35140242]; DAP3 (IntAct/BioGRID) [PMID 35140242]; DBN1 (IntAct/BioGRID) [PMID 35140242]; DCAF7 (IntAct/BioGRID) [PMID 35140242]; DDX24 (IntAct/BioGRID) [PMID 35140242]; DDX50 (IntAct/BioGRID) [PMID 35140242]; DDX56 (IntAct/BioGRID) [PMID 35140242]; DENND4A (IntAct/BioGRID) [PMID 20211142]; DHX30 (IntAct/BioGRID) [PMID 35140242]; DNTTIP1 (IntAct/BioGRID) [PMID 35140242].
TLX3 interacts with DPF1 (IntAct/BioGRID) [PMID 35140242]; DPF2 (IntAct/BioGRID) [PMID 35140242]; EBNA1BP2 (IntAct/BioGRID) [PMID 35140242]; EFEMP2 (IntAct/BioGRID) [PMID 32296183]; EHMT1 (IntAct/BioGRID) [PMID 35140242]; EHMT2 (IntAct/BioGRID) [PMID 35140242]; EMD (IntAct/BioGRID) [PMID 35140242]; EP300 (IntAct/BioGRID) [PMID 35140242]; ERAS (IntAct/BioGRID) [PMID 32296183]; ETS1 (IntAct) [PMID 22516263]; FAM168B (IntAct/BioGRID) [PMID 32296183]; FBRS (IntAct/BioGRID) [PMID 35140242]; FBRSL1 (IntAct/BioGRID) [PMID 35140242]; FCSK (IntAct/BioGRID) [PMID 32296183]; FLOT2 (IntAct/BioGRID) [PMID 35140242]; FNTB (IntAct/BioGRID) [PMID 32296183]; FOSB (IntAct/BioGRID) [PMID 32296183]; FOXC1 (IntAct/BioGRID) [PMID 35140242]; FOXH1 (IntAct/BioGRID) [PMID 32296183]; FOXK1 (IntAct/BioGRID) [PMID 35140242]; FOXP1 (IntAct/BioGRID) [PMID 35140242]; FOXP4 (IntAct/BioGRID) [PMID 35140242]; GGTLC2 (IntAct/BioGRID) [PMID 32296183]; GLYR1 (IntAct/BioGRID) [PMID 35140242]; GOLGA6L9 (IntAct/BioGRID) [PMID 32296183].
TLX3 interacts with GSE1 (IntAct/BioGRID) [PMID 35140242]; GTF2A1L (IntAct/BioGRID) [PMID 20211142]; GTPBP4 (IntAct/BioGRID) [PMID 35140242]; H2BC11 (IntAct/BioGRID) [PMID 20211142]; H4C1 (BioGRID) [PMID 30804502]; H4C11 (BioGRID) [PMID 30804502]; H4C12 (BioGRID) [PMID 30804502]; H4C13 (BioGRID) [PMID 30804502]; H4C14 (BioGRID) [PMID 30804502]; H4C15 (BioGRID) [PMID 30804502]; H4C16 (BioGRID) [PMID 30804502]; H4C2 (BioGRID) [PMID 30804502]; H4C3 (BioGRID) [PMID 30804502]; H4C4 (BioGRID) [PMID 30804502]; H4C5 (BioGRID) [PMID 30804502]; H4C6 (BioGRID) [PMID 30804502]; H4C8 (BioGRID) [PMID 30804502]; H4C9 (BioGRID) [PMID 30804502]; HAL (IntAct/BioGRID) [PMID 35140242]; HDAC3 (IntAct/BioGRID) [PMID 35140242]; HIVEP1 (IntAct/BioGRID) [PMID 35140242]; HMG20A (IntAct/BioGRID) [PMID 35140242]; HMGN2 (IntAct/BioGRID) [PMID 30021884]; HNF1B (BioGRID) [PMID 35140242]; HNRNPUL1 (IntAct/BioGRID) [PMID 20211142].
TLX3 interacts with HOMEZ (IntAct/BioGRID) [PMID 35140242]; HOPX (IntAct/BioGRID) [PMID 20211142]; HOXB9 (IntAct/BioGRID) [PMID 35140242]; HOXC11 (IntAct/BioGRID) [PMID 35140242]; HOXC9 (IntAct/BioGRID) [PMID 35140242]; HSPB2 (IntAct/BioGRID) [PMID 32296183]; HSPB2-C11orf52 (BioGRID) [PMID 32296183]; HSPE1 (IntAct/BioGRID) [PMID 35140242]; HYI (BioGRID) [PMID 32296183]; IGFL2 (IntAct/BioGRID) [PMID 32296183]; ING4 (IntAct/BioGRID) [PMID 20211142]; INTS11 (IntAct/BioGRID) [PMID 32296183]; IRF9 (IntAct/BioGRID) [PMID 20211142]; ITIH6 (IntAct/BioGRID) [PMID 32296183]; KCNJ5-AS1 (IntAct/BioGRID) [PMID 32296183]; KDM2B (IntAct/BioGRID) [PMID 35140242]; KDM6A (IntAct/BioGRID) [PMID 35140242]; KMT2C (IntAct/BioGRID) [PMID 35140242]; KMT2D (IntAct/BioGRID) [PMID 35140242]; KRT34 (IntAct/BioGRID) [PMID 32296183]; KRTAP11-1 (IntAct/BioGRID) [PMID 32296183]; KRTAP13-3 (IntAct/BioGRID) [PMID 32296183]; KRTAP19-1 (IntAct/BioGRID) [PMID 32296183]; KRTAP19-7 (IntAct/BioGRID) [PMID 32296183]; KRTAP3-1 (IntAct/BioGRID) [PMID 32296183].
TLX3 interacts with KRTAP6-1 (IntAct/BioGRID) [PMID 32296183]; KRTAP6-2 (IntAct/BioGRID) [PMID 32296183]; KRTAP6-3 (BioGRID) [PMID 32296183]; KRTAP7-1 (IntAct/BioGRID) [PMID 32296183]; KRTAP8-1 (IntAct/BioGRID) [PMID 32296183]; L3MBTL2 (IntAct/BioGRID) [PMID 35140242]; LASP1 (IntAct/BioGRID) [PMID 32296183]; LDB1 (IntAct/BioGRID) [PMID 35140242]; LMO2 (BioGRID) [PMID 21988832]; LSM14A (IntAct/BioGRID) [PMID 35140242]; MAGED1 (IntAct/BioGRID) [PMID 32296183]; MAML1 (IntAct/BioGRID) [PMID 35140242]; MEIS1 (IntAct/HPRD) [PMID 15466398, 20211142]; METTL27 (IntAct/BioGRID) [PMID 32296183]; MIDEAS (IntAct/BioGRID) [PMID 35140242]; MNX1 (IntAct/BioGRID) [PMID 35140242]; MORC4 (IntAct/BioGRID) [PMID 35140242]; MORN5 (IntAct/BioGRID) [PMID 32296183]; MRPL11 (IntAct/BioGRID) [PMID 35140242]; MRPS12 (IntAct/BioGRID) [PMID 35140242]; MRPS18B (IntAct/BioGRID) [PMID 35140242]; MRPS22 (IntAct/BioGRID) [PMID 35140242]; MRPS23 (IntAct/BioGRID) [PMID 35140242]; MRPS26 (IntAct/BioGRID) [PMID 35140242]; MRPS27 (IntAct/BioGRID) [PMID 35140242].
TLX3 interacts with MRPS35 (IntAct/BioGRID) [PMID 35140242]; MRPS5 (IntAct/BioGRID) [PMID 35140242]; MRPS9 (IntAct/BioGRID) [PMID 35140242]; MSX2 (IntAct/BioGRID) [PMID 32296183]; NCOA2 (IntAct/BioGRID) [PMID 35140242]; NCOA3 (IntAct/BioGRID) [PMID 35140242]; NCOA6 (IntAct/BioGRID) [PMID 35140242]; NCOR1 (IntAct/BioGRID) [PMID 35140242]; NCOR2 (IntAct/BioGRID) [PMID 35140242]; NDUFAB1 (IntAct/BioGRID) [PMID 32296183]; NFIA (IntAct/BioGRID) [PMID 35140242]; NFIB (IntAct/BioGRID) [PMID 35140242]; NFIC (IntAct/BioGRID) [PMID 35140242]; NFIX (BioGRID) [PMID 35140242]; NHLRC4 (IntAct/BioGRID) [PMID 32296183]; NICN1 (IntAct/BioGRID) [PMID 32296183]; NIPBL (IntAct/BioGRID) [PMID 35140242]; NKX2-5 (IntAct/BioGRID) [PMID 35140242]; NOP16 (IntAct/BioGRID) [PMID 35140242]; NOP53 (IntAct/BioGRID) [PMID 35140242]; NR2C1 (IntAct/BioGRID) [PMID 35140242]; NSA2 (IntAct/BioGRID) [PMID 35140242]; OIP5 (IntAct/BioGRID) [PMID 32296183]; PAX5 (IntAct/BioGRID) [PMID 22516263, 35140242]; PAXIP1 (IntAct/BioGRID) [PMID 35140242].
TLX3 interacts with PBRM1 (IntAct/BioGRID) [PMID 35140242]; PCGF1 (IntAct/BioGRID) [PMID 35140242]; PCGF5 (IntAct/BioGRID) [PMID 35140242]; PITX1 (IntAct/BioGRID) [PMID 35140242]; PLA2G10 (IntAct/BioGRID) [PMID 32296183]; PLAAT1 (IntAct/BioGRID) [PMID 32296183]; POGZ (IntAct/BioGRID) [PMID 35140242]; POLDIP3 (IntAct/BioGRID) [PMID 35140242]; POU2AF1 (IntAct/BioGRID) [PMID 32296183]; POU2F1 (IntAct/BioGRID) [PMID 35140242]; POU6F2 (IntAct/BioGRID) [PMID 32296183]; PPAN (IntAct/BioGRID) [PMID 35140242]; PPP1CC (BioGRID) [PMID 19250647]; PQBP1 (IntAct/BioGRID) [PMID 20211142]; PROSER1 (IntAct/BioGRID) [PMID 35140242]; PRR12 (IntAct/BioGRID) [PMID 35140242]; PRR20A (BioGRID) [PMID 32296183]; PRR20B (BioGRID) [PMID 32296183]; PRR20C (BioGRID) [PMID 32296183]; PRR20D (IntAct/BioGRID) [PMID 32296183]; PRR20E (BioGRID) [PMID 32296183]; PSMB11 (IntAct/BioGRID) [PMID 32296183]; PSME3 (IntAct/BioGRID) [PMID 35140242]; PWP1 (IntAct/BioGRID) [PMID 35140242]; PYGO2 (IntAct/BioGRID) [PMID 35140242].
TLX3 interacts with QSER1 (IntAct/BioGRID) [PMID 35140242]; RBM28 (IntAct/BioGRID) [PMID 35140242]; RBM34 (IntAct/BioGRID) [PMID 35140242]; RCOR1 (IntAct/BioGRID) [PMID 35140242]; RCOR3 (IntAct/BioGRID) [PMID 35140242]; REL (IntAct/BioGRID) [PMID 32296183]; RERE (IntAct/BioGRID) [PMID 35140242]; RING1 (IntAct/BioGRID) [PMID 35140242]; ROR2 (IntAct/BioGRID) [PMID 32296183]; RRP15 (IntAct/BioGRID) [PMID 35140242]; RSKR (IntAct/BioGRID) [PMID 32296183]; SALL1 (IntAct/BioGRID) [PMID 35140242]; SATB1 (IntAct/BioGRID) [PMID 35140242]; SATB2 (IntAct/BioGRID) [PMID 35140242]; SERPINE1 (IntAct/BioGRID) [PMID 32296183]; SINHCAF (IntAct/BioGRID) [PMID 35140242]; SLC15A2 (IntAct/BioGRID) [PMID 32296183]; SMARCA2 (IntAct/BioGRID) [PMID 35140242]; SMARCD1 (IntAct/BioGRID) [PMID 35140242]; SMC1A (IntAct/BioGRID) [PMID 35140242]; SMU1 (IntAct/BioGRID) [PMID 32296183]; SNTA1 (BioGRID) [PMID 15123239]; SP1 (IntAct/BioGRID) [PMID 20211142]; SPATA46 (IntAct/BioGRID) [PMID 32296183]; SPMIP9 (IntAct/BioGRID) [PMID 32296183].
TLX3 interacts with SPRYD7 (IntAct/BioGRID) [PMID 32296183]; SRP72 (IntAct/BioGRID) [PMID 35140242]; SSBP1 (IntAct/BioGRID) [PMID 35140242]; SSBP3 (IntAct/BioGRID) [PMID 35140242]; STH (IntAct/BioGRID) [PMID 32296183]; SUDS3 (IntAct/BioGRID) [PMID 35140242]; SYNGAP1 (IntAct/BioGRID) [PMID 32296183]; TBL1X (IntAct/BioGRID) [PMID 35140242]; TBL1XR1 (IntAct/BioGRID) [PMID 35140242]; TBX22 (IntAct/BioGRID) [PMID 32296183]; TCF20 (IntAct/BioGRID) [PMID 35140242]; TCF7L2 (IntAct/BioGRID) [PMID 35140242]; TCIRG1 (IntAct/BioGRID) [PMID 32296183]; TEKT5 (IntAct/BioGRID) [PMID 32296183]; TET2 (IntAct/BioGRID) [PMID 35140242]; TFAM (IntAct/BioGRID) [PMID 35140242]; TFE3 (IntAct/BioGRID) [PMID 35140242]; THTPA (IntAct/BioGRID) [PMID 32296183]; TLE1 (IntAct/BioGRID) [PMID 19250647, 20211142, 35140242]; TLE2 (IntAct/BioGRID) [PMID 20211142]; TLE3 (IntAct/BioGRID) [PMID 35140242]; TLE4 (IntAct/BioGRID) [PMID 35140242]; TLE5 (IntAct/BioGRID) [PMID 35140242]; TMEM42 (IntAct/BioGRID) [PMID 32296183]; TOX2 (IntAct/BioGRID) [PMID 32296183].
TLX3 interacts with TP53BP1 (IntAct/BioGRID) [PMID 32296183]; TRIM24 (IntAct/BioGRID) [PMID 35140242]; TRIM42 (IntAct/BioGRID) [PMID 32296183]; TRPS1 (IntAct/BioGRID) [PMID 35140242]; UFSP1 (IntAct/BioGRID) [PMID 32296183]; WDR5 (IntAct/BioGRID) [PMID 35140242]; WDR83 (IntAct/BioGRID) [PMID 32296183]; WIZ (IntAct/BioGRID) [PMID 35140242]; YPEL3 (BioGRID) [PMID 32296183]; ZBTB32 (IntAct/BioGRID) [PMID 32296183]; ZFHX3 (IntAct/BioGRID) [PMID 35140242]; ZFHX4 (IntAct/BioGRID) [PMID 35140242]; ZMIZ2 (IntAct/BioGRID) [PMID 35140242]; ZNF281 (IntAct/BioGRID) [PMID 35140242]; ZNF34 (BioGRID) [PMID 32296183]; ZNF41 (IntAct/BioGRID) [PMID 20211142]; ZNF44 (IntAct/BioGRID) [PMID 32296183]; ZNF503 (IntAct/BioGRID) [PMID 35140242]; ZNF512 (IntAct/BioGRID) [PMID 35140242]; ZNF608 (IntAct/BioGRID) [PMID 35140242]; ZNF609 (IntAct/BioGRID) [PMID 35140242]; ZNF644 (IntAct/BioGRID) [PMID 35140242]; ZNF703 (IntAct/BioGRID) [PMID 35140242].